Organism: Homo sapiens
Source: DisGeNET, all sources
Class: Disease or Syndrome

Score below 0.1, mostly text-mined (37):
IL10, HLA-DRB1, ACTB, ALB, TNFRSF8, TNFSF8, CTNNB1, EGFR, FLNB, HLA-DPB1, HLA-DQB1, IL1B, IL2, IL5, IL6, IL9, IRF4, LBR, SMAD7, MT-CO1, TAP1, TAP2, TGFB1, TLR2, TLR4,
USO1, NXF1, KLRK1, SEC14L2, SMUG1, CD274, IL23A, PPP1R2C, TIGIT, MIR222, MICA, KLRC4-KLRK1

Disease: Echinococcus multilocularis infection
UMLS: C0152069
